PBK (PDZ binding kinase)
Homo sapiens, PTMsigDB

Category: kinase substrate sites curated by PhosphoSitePlus

Substrates and sites (6):
- GPSM2 (G protein signaling modulator 2): T457
- JUN (Jun proto-oncogene, AP-1 transcription factor subunit): S73; S63
- P68431: S10
- PRDX1 (peroxiredoxin 1): S32
- TP53RK (TP53 regulating kinase): S250
- ULK1 (unc-51 like autophagy activating kinase 1): S469; S533; S495
